# Hyperimmunoglobulinemia D syndrome (HIDS)

Organism: Homo sapiens
Source: Enrichr library Rare Diseases AutoRIF Gene Lists
Set type: genes associated with a disease
Resource: https://amp.pharm.mssm.edu/geneshot/

Genes (40):
- BABAM2 (BRISC and BRCA1 A complex member 2)
- BAD (BCL2 associated agonist of cell death)
- C5 (complement C5)
- CALCA (calcitonin related polypeptide alpha)
- CAPS (calcyphosine)
- CAPS2 (calcyphosine 2)
- CARD14 (caspase recruitment domain family member 14)
- CASP1 (caspase 1)
- CD28 (CD28 molecule)
- CD4 (CD4 molecule)
- CD40 (CD40 molecule)
- CD80 (CD80 molecule)
- CD86 (CD86 molecule)
- CGN (cingulin)
- CRP (C-reactive protein)
- GCG (glucagon)
- HP (haptoglobin)
- IGF1 (insulin like growth factor 1)
- KIN (Kin17 DNA and RNA binding protein)
- KLHL27 (kelch like family member 27)
- MEFV (MEFV innate immunity regulator, pyrin)
- MTOR (mechanistic target of rapamycin kinase)
- MVK (mevalonate kinase)
- NLRP3 (NLR family pyrin domain containing 3)
- NOD2 (nucleotide binding oligomerization domain containing 2)
- PKN1 (protein kinase N1)
- PKN2 (protein kinase N2)
- PTX3 (pentraxin 3)
- RHO (rhodopsin)
- RHOA (ras homolog family member A)
- SAG (S-antigen visual arrestin)
- SEC23B (SEC23 homolog B, COPII component)
- TAT (tyrosine aminotransferase)
- TLE5 (TLE family member 5, transcriptional modulator)
- TLR2 (toll like receptor 2)
- TLR4 (toll like receptor 4)
- TNF (tumor necrosis factor)
- TNFRSF1A (TNF receptor superfamily member 1A)
- TNN (tenascin N)
- XIAP (X-linked inhibitor of apoptosis)
